# regulation of viral transcription

Organism: Xenopus laevis
Source: Gene Ontology annotations
Aspect: biological process
Evidence codes: IEA electronic annotation

Any process that modulates the frequency, rate or extent of the transcription of the viral genome.

Genes annotated directly (2):
- tarbp2.L (TARBP2 subunit of RISC loading complex L homeolog): acts upstream of or within, IEA
- tarbp2.S (TARBP2 subunit of RISC loading complex S homeolog): acts upstream of or within, IEA

Identifier: GO:0046782
Parent terms: is a regulation of viral process
Regulates: regulates viral transcription
